# voltage-gated sodium channel activity involved in SA node cell action potential

Organism: Rattus norvegicus
Source: Gene Ontology annotations
Aspect: molecular function
Evidence codes: ISO sequence orthology; ISS sequence or structural similarity

Enables the transmembrane transfer of a sodium ion by a voltage-gated channel through the plasma membrane of an SA node cardiac muscle cell contributing to the depolarization phase of an action potential. A voltage-gated channel is a channel whose open state is dependent on the voltage across the membrane in which it is embedded.

Genes annotated directly (1):
- Scn5a (sodium voltage-gated channel alpha subunit 5): enables, ISS; ISO

Identifier: GO:0086063
Synonyms: voltage-gated sodium channel activity involved in SA node cardiac muscle cell action potential; voltage-gated sodium channel activity involved in SAN cardiac muscle cell action potential; voltage-gated sodium channel activity involved in sinoatrial node cardiac muscle cell action potential
Parent terms: is a voltage-gated sodium channel activity involved in cardiac muscle cell action potential
